Set: PHYH
Species: Homo sapiens
Database: Harmonizome dataset Pathway Commons Protein-Protein Interactions
Description: phytanoyl-CoA 2-hydroxylase. This gene is a member of the PhyH family and encodes a peroxisomal protein that is involved in the alpha-oxidation of 3-methyl branched fatty acids. Specifically, this protein converts phytanoyl-CoA to 2-hydroxyphytanoyl-CoA. Mutations in this gene have been associated with Refsum disease (RD) and deficient protein activity has been associated with Zellweger syndrome and rhizomelic chondrodysplasia punctata. Alternate transcriptional splice variants, encoding different isoforms, have been characterized. [provided by RefSeq, Jul 2008] (NCBI Entrez Gene Database, 5264)
Link: http://www.ncbi.nlm.nih.gov/gene/5264
Set type: interacting protein
Association: protein-protein associations from low-throughput or high-throughput protein-protein interaction data
Measurement: association by data aggregation

Genes (15):
PTH2R, COPS3, FKBP4, ABCD3, WRAP73, APP, ELAVL1, PEX7, PHYHIP, TOM1L1, MAGEA11, UBC, ACSL6, F8, RNF167
